negative regulation of blood-brain barrier permeability
Sus scrofa, Gene Ontology annotations

Any process that decreases blood-brain barrier permeability, the quality of the blood-brain barrier that allows for a controlled passage of substances (e.g. macromolecules, small molecules, ions) into and out of the brain.

Identifier: GO:1905604
Synonyms: down-regulation of BBB permeability; down-regulation of blood-brain barrier permeability; down-regulation of blood/brain barrier permeability; downregulation of BBB permeability; downregulation of blood-brain barrier permeability; downregulation of blood/brain barrier permeability
Parent terms: is a negative regulation of vascular permeability; is a regulation of blood-brain barrier permeability
Aspect: biological process
Evidence codes: IEA electronic annotation

Genes annotated directly (1):
- VEGFA (vascular endothelial growth factor A): involved in, IEA
